# HP_ABNORMALITY_OF_INTRACRANIAL_PRESSURE

Organism: Homo sapiens
Source: MSigDB 2026.2.Hs, Human Phenotype Ontology

Abnormality of intracranial pressure. A deviation from the norm of the intracranial pressure. [https://orcid.org/0000-0002-0736-9199]

Members (90):
PSAP, TERT, ALK, CHEK2, SOX5, VHL, IL12A, FGFR2, CCND1, CCM2, MSH6, FAS, PDE4D, CASR, ERF, IFT172, GALC, SEMA4A, ANTXR1, STAT4, NSD1, NRAS, MEFV, C4A, IRF4,
ARID2, GNA11, SOST, SUFU, BRAF, IL23R, CTNNB1, PDCD10, BMPR1A, IL10, GALK1, KLRC4, BAP1, TGFBR2, SMARCE1, POLD1, ZEB2, TCF12, PTEN, TWIST1, ELMO2, AKT1, DKK1, RAF1, ZIC1,
NPAT, PIK3CA, NF2, MSH2, L1CAM, PMS2, LRP5, EPCAM, RPS20, FGFR3, TRAF7, ATM, KIAA0586, BRCA2, FREM1, POLE, FGFR1, KRIT1, SNORD118, PRF1, CCR1, SMO, ALX4, CD4, MUTYH,
IL12A-AS1, UBAC2, NLRP3, ERAP1, CTSK, PDGFB, ZIC4, CSPP1, HLA-B, PMS1, IFNGR1, TLR4, MLH1, KRAS, SMARCB1

Exact source: HP:0012640
